GO term: regulation of reactive oxygen species biosynthetic process
Species: Canis lupus familiaris
Database: Gene Ontology annotations
Description: Any process that modulates the frequency, rate or extent of reactive oxygen species biosynthetic process.
Identifier: GO:1903426
Synonyms: regulation of reactive oxygen species anabolism; regulation of reactive oxygen species biosynthesis; regulation of reactive oxygen species formation; regulation of reactive oxygen species synthesis
Parent terms: is a regulation of biosynthetic process; is a regulation of reactive oxygen species metabolic process
Regulates: regulates reactive oxygen species biosynthetic process
Child terms with annotated genes: regulation of hydrogen peroxide biosynthetic process (1); negative regulation of reactive oxygen species biosynthetic process (5); positive regulation of reactive oxygen species biosynthetic process (5)
Aspect: biological process
Evidence codes: IBA biological aspect of ancestor; IEA electronic annotation; ISS sequence or structural similarity

Genes annotated directly (2):
- PIKFYVE (phosphoinositide kinase, FYVE-type zinc finger containing): involved in, IBA; IEA
- UCP1 (uncoupling protein 1): involved in, IEA; ISS

Genes annotated directly: involved in, IEA (5):
- ALOX5 (arachidonate 5-lipoxygenase)
- CCN6 (cellular communication network factor 6)
- HVCN1 (hydrogen voltage gated channel 1)
- SLC25A33 (solute carrier family 25 member 33)
- SPHK2 (sphingosine kinase 2)

Further genes annotated to more specific terms (10):
- CD36 (CD36 molecule)
- ZNF205 (zinc finger protein 205)
- ADGRB1 (adhesion G protein-coupled receptor B1)
- COXFA4L2 (cytochrome c oxidase hypoxia associated subunit FA4L2)
- TLR4 (toll like receptor 4)
- RAB27A (RAB27A, member RAS oncogene family)
- HIF1A (hypoxia inducible factor 1 subunit alpha)
- ABCD2 (ATP binding cassette subfamily D member 2)
- ABCD1 (ATP binding cassette subfamily D member 1)
- INS (insulin)
